Organism: Homo sapiens
Source: DGIdb

Targets (9):
- HDAC5 (histone deacetylase 5): TTD
- HDAC9 (histone deacetylase 9): TTD
- HDAC8 (histone deacetylase 8): TTD
- HDAC6 (histone deacetylase 6): TTD
- HDAC1 (histone deacetylase 1): TTD
- HDAC4 (histone deacetylase 4): TTD
- HDAC3 (histone deacetylase 3): TTD
- HDAC7 (histone deacetylase 7): TTD
- HDAC2 (histone deacetylase 2): TTD

Compound: PMID29671355-Compound-31
